TG(20:3(5Z,8Z,11Z)/22:5(7Z,10Z,13Z,16Z,19Z)/20:5(5Z,8Z,11Z,14Z,17Z))
Homo sapiens, Harmonizome dataset HMDB Metabolites of Enzymes

Link: http://www.hmdb.ca/metabolites/HMDB51369
Set type: metabolite
Association: protein-metabolite associations by manual literature curation
Measurement: association by literature curation

Genes (34):
SLC27A1 APOE MOGAT3 PNPLA3 PNLIPRP1 LPL CD36 LIPE LIPF MOGAT2 APOA1 APOA4 MGLL MTTP LIPG PNLIP DGAT2 PLB1 CPT2 PNLIPRP2 CEL CES1 LIPC CPT1A DGAT1
MOGAT1 PNPLA4 APOA5 APOC3 P4HB CETP LIPA CPT1B APOB
